GO term: growth hormone activity
Species: Mus musculus
Database: Gene Ontology annotations
Description: The action characteristic of growth hormone, a peptide hormone that is secreted by the anterior pituitary or the placenta into the circulation, and binds to membrane receptors in target tissues to stimulate body growth.
Identifier: GO:0070186
Synonyms: GH activity
Parent terms: is a hormone activity
Aspect: molecular function
Evidence codes: ISO sequence orthology

Genes annotated directly (1):
- Gh (growth hormone): enables, ISO
